Phenotype: Dystrophic fingernails
Species: Homo sapiens
Database: Human Phenotype Ontology gene annotations
Description: The presence of misshapen or partially destroyed nail plates, often with accumulation of soft, yellow keratin between the dystrophic nail plate and nail bed, resulting in elevation of the nail plate.
Identifier: HP:0008391
Synonyms: Poor fingernail formation
Parent terms: is a Abnormal fingernail morphology; is a Nail dystrophy

Genes with this phenotype in their diseases (33):
- WNK1 (WNK lysine deficient protein kinase 1): Hereditary sensory and autonomic neuropathy type 2 (ORPHA:970, very frequent)
- LMNA (lamin A/C): Hutchinson-Gilford progeria syndrome (ORPHA:740, frequent)
- KRT74 (keratin 74): ectodermal dysplasia 7, hair/nail type (OMIM:614929, 4/4)
- KRAS (KRas proto-oncogene, GTPase): Cardiofaciocutaneous syndrome (ORPHA:1340, frequent)
- CARS1 (cysteinyl-tRNA synthetase 1): Trichothiodystrophy (ORPHA:33364, occasional)
- STAT3 (signal transducer and activator of transcription 3): Autosomal dominant hyper-IgE syndrome due to STAT3 deficiency (ORPHA:2314, frequent)
- MAP2K1 (mitogen-activated protein kinase kinase 1): Cardiofaciocutaneous syndrome (ORPHA:1340, frequent)
- GTF2E2 (general transcription factor IIE subunit 2): Trichothiodystrophy (ORPHA:33364, occasional)
- MAP2K2 (mitogen-activated protein kinase kinase 2): Cardiofaciocutaneous syndrome (ORPHA:1340, frequent)
- HPGD (15-hydroxyprostaglandin dehydrogenase): Isolated nail clubbing (ORPHA:217059, occasional)
- TARS1 (threonyl-tRNA synthetase 1): Trichothiodystrophy (ORPHA:33364, occasional)
- AARS1 (alanyl-tRNA synthetase 1): Trichothiodystrophy (ORPHA:33364, occasional)
- RUNX2 (RUNX family transcription factor 2): Cleidocranial dysplasia (ORPHA:1452, occasional)
- MPLKIP (M-phase specific PLK1 interacting protein): Trichothiodystrophy (ORPHA:33364, occasional)
- GTF2H5 (general transcription factor IIH subunit 5): Trichothiodystrophy (ORPHA:33364, occasional)
- PKP1 (plakophilin 1): epidermolysis bullosa simplex due to plakophilin deficiency (OMIM:604536, 1/1)
- RNF113A (ring finger protein 113A): Trichothiodystrophy (ORPHA:33364, occasional)
- RETREG1 (reticulophagy regulator 1): Hereditary sensory and autonomic neuropathy type 2 (ORPHA:970, very frequent)
- NECTIN1 (nectin cell adhesion molecule 1): Cleft lip/palate-ectodermal dysplasia syndrome (ORPHA:3253, frequent)
- ERCC2 (ERCC excision repair 2, TFIIH core complex helicase subunit): Trichothiodystrophy (ORPHA:33364, occasional)
- ZMPSTE24 (zinc metallopeptidase STE24): Hutchinson-Gilford progeria syndrome (ORPHA:740, frequent)
- COL17A1 (collagen type XVII alpha 1 chain): epidermolysis bullosa, junctional 4, intermediate (OMIM:619787, 1/1); Localized junctional epidermolysis bullosa (ORPHA:251393, occasional)
- BRAF (B-Raf proto-oncogene, serine/threonine kinase): Cardiofaciocutaneous syndrome (ORPHA:1340, frequent)
- ZBTB20 (zinc finger and BTB domain containing 20): Primrose syndrome (OMIM:259050)
- MBTPS2 (membrane bound transcription factor peptidase, site 2): keratosis follicularis spinulosa decalvans, X-linked (OMIM:308800); IFAP syndrome 1, with or without BRESHECK syndrome (OMIM:308205, 2/15)
- HLA-B (major histocompatibility complex, class I, B): Reactive arthritis (ORPHA:29207, very frequent)
- ITGB4 (integrin subunit beta 4): Localized junctional epidermolysis bullosa (ORPHA:251393, occasional)
- ERCC3 (ERCC excision repair 3, TFIIH core complex helicase subunit): Trichothiodystrophy (ORPHA:33364, occasional)
- COL7A1 (collagen type VII alpha 1 chain): Autosomal dominant generalized dystrophic epidermolysis bullosa (ORPHA:231568, occasional); Localized dystrophic epidermolysis bullosa, nails only (ORPHA:158676, frequent); Localized dystrophic epidermolysis bullosa, acral form (ORPHA:158673, frequent)
- KIF1A (kinesin family member 1A): Hereditary sensory and autonomic neuropathy type 2 (ORPHA:970, very frequent)
- DBR1 (debranching RNA lariats 1): Trichothiodystrophy (ORPHA:33364, occasional)
- SCN9A (sodium voltage-gated channel alpha subunit 9): Hereditary sensory and autonomic neuropathy type 2 (ORPHA:970, very frequent)
- WNT10A (Wnt family member 10A): tooth agenesis, selective, 4 (OMIM:150400, 6/12); odonto-onycho-dermal dysplasia (OMIM:257980, 3/3)
